Organism: Canis lupus familiaris
Source: Gene Ontology annotations
Aspect: molecular function
Evidence codes: IBA biological aspect of ancestor; IEA electronic annotation

Genes annotated directly (3):
- PDE2A (phosphodiesterase 2A): enables, IBA; IEA
- PDE11A (phosphodiesterase 11A): enables, IBA; IEA
- PDE10A (phosphodiesterase 10A): enables, IBA; IEA

GO term: 3',5'-cGMP-stimulated cyclic-nucleotide phosphodiesterase activity
Catalysis of the reaction: nucleoside 3',5'-cyclic phosphate + H2O = nucleoside 5'-phosphate; catalytic activity is increased in the presence of cGMP.
Identifier: GO:0004118
Parent terms: is a 3',5'-cyclic-nucleotide phosphodiesterase activity
